Relations of Homo sapiens TIMM50 in curated interaction databases, through Pathway Commons

TIMM50 interacts with AAR2 (BioGRID) [PMID 28515276]; ABI1 (IntAct/BioGRID) [PMID 28514442]; ABI2 (IntAct/DIP/BioGRID) [PMID 24357318, 28514442]; ACAD9 (BioGRID) [PMID 22939629]; ADRB2 (BioGRID) [PMID 23798571]; AHCY (IntAct) [PMID 28877994]; AIFM1 (IntAct/BioGRID) [PMID 29568061, 34079125]; AKTIP (IntAct/BioGRID) [PMID 17353931, 27512140]; AMBRA1 (BioGRID) [PMID 30166453]; AMFR (BioGRID) [PMID 21343306]; ANKRD55 (BioGRID) [PMID 31620119]; ARAF (BIND/IntAct/BioGRID) [PMID 12620389, 25852190, 29777862]; ARHGAP22 (BioGRID) [PMID 32203420]; ATF1 (BioGRID) [PMID 25192599]; ATG9A (BioGRID) [PMID 34369648]; ATP2A2 (DIP) [PMID 24357318]; ATXN3 (BioGRID) [PMID 30455355]; BIRC3 (BioGRID) [PMID 30948266]; BMI1 (BioGRID) [PMID 24457600]; BPIFB1 (IntAct/BioGRID) [PMID 28514442]; BRAF (BIND/IntAct) [PMID 12620389]; BRD1 (BioGRID) [PMID 31753913]; BRD4 (BioGRID) [PMID 30554943, 31239290]; BRD7 (BioGRID) [PMID 30940648]; BRK1 (IntAct/DIP/BioGRID) [PMID 24357318, 28514442].
TIMM50 interacts with BRPF3 (BioGRID) [PMID 31753913]; C15orf48 (BioGRID) [PMID 27499296]; C9orf78 (BioGRID) [PMID 35241646]; CBX5 (IntAct/BioGRID) [PMID 20562864]; CBX6 (IntAct/BioGRID) [PMID 27705803]; CBX7 (IntAct/BioGRID) [PMID 27705803]; CCDC8 (BioGRID) [PMID 24711643]; CCDC9 (BioGRID) [PMID 33961781]; CCNF (BioGRID) [PMID 36114006]; CD55 (BioGRID) [PMID 22939629]; CDIPT (DIP) [PMID 24357318]; CFTR (IntAct/BioGRID) [PMID 26618866, 36012204]; CHCHD10 (BioGRID) [PMID 27499296]; CHCHD2 (BioGRID) [PMID 27499296]; CHMP4C (BioGRID) [PMID 31586073]; CIC (BioGRID) [PMID 29844126]; CISD3 (BioGRID) [PMID 27499296]; COQ8B (BioGRID) [PMID 27499296]; COQ9 (BioGRID) [PMID 27499296]; COX14 (IntAct/BioGRID) [PMID 29568061]; COX15 (IntAct) [PMID 23260140]; CTDSP2 (IntAct/BioGRID) [PMID 27880917]; CTTN (IntAct) [PMID 28877994]; CUL1 (IntAct/BioGRID) [PMID 21145461]; CUL3 (IntAct/BioGRID) [PMID 21145461, 35563538].
TIMM50 interacts with CUL7 (BioGRID) [PMID 24711643, 31343991]; CYFIP1 (IntAct/DIP/BioGRID) [PMID 24357318, 28514442]; CYFIP2 (IntAct/BioGRID) [PMID 28514442]; DCAF8 (BioGRID) [PMID 32703400]; DCTN4 (BioGRID) [PMID 28718761]; DNAJA4 (IntAct/BioGRID) [PMID 25036637]; DNAJB8 (BioGRID) [PMID 33957083]; DNAJC11 (BioGRID) [PMID 33957083]; DNM1 (IntAct/HPRD) [PMID 16169070]; DOCK3 (IntAct/BioGRID) [PMID 32203420]; DOT1L (BioGRID) [PMID 35850772]; DPF3 (BioGRID) [PMID 26582913]; DPP9 (IntAct/BioGRID) [PMID 28514442, 33961781]; DST (DIP) [PMID 24357318]; EFTUD2 (BioGRID) [PMID 28515276]; EGFR (BioGRID) [PMID 23956138, 24797263]; EGLN3 (BioGRID) [PMID 26972000]; ELK1 (IntAct/BioGRID) [PMID 31980649]; EP300 (BioGRID) [PMID 33742100]; ERBB2 (IntAct/BioGRID) [PMID 24189400, 35384245]; ERLIN2 (IntAct/BioGRID) [PMID 21343306]; ESRRB (BioGRID) [PMID 24189400]; FBXO6 (BioGRID) [PMID 22268729]; FBXW7 (BioGRID) [PMID 33658012]; FGFR1 (IntAct/BioGRID) [PMID 35384245].
TIMM50 interacts with FOXA1 (BioGRID) [PMID 30572598]; FUS (BioGRID) [PMID 25192599]; FZR1 (BioGRID) [PMID 33306668]; GABARAP (IntAct) [PMID 20562859]; GABARAPL1 (IntAct) [PMID 20562859]; GABRA1 (BioGRID) [PMID 36030824]; GATA4 (BioGRID) [PMID 35182466]; GNE (IntAct/BioGRID) [PMID 28514442]; GRWD1 (BioGRID) [PMID 29991511]; GTF2I (BioGRID) [PMID 33961781]; H4C1 (BioGRID) [PMID 30804502]; H4C11 (BioGRID) [PMID 30804502]; H4C12 (BioGRID) [PMID 30804502]; H4C13 (BioGRID) [PMID 30804502]; H4C14 (BioGRID) [PMID 30804502]; H4C15 (BioGRID) [PMID 30804502]; H4C16 (BioGRID) [PMID 30804502]; H4C2 (BioGRID) [PMID 30804502]; H4C3 (BioGRID) [PMID 30804502]; H4C4 (BioGRID) [PMID 30804502]; H4C5 (BioGRID) [PMID 30804502]; H4C6 (BioGRID) [PMID 30804502]; H4C8 (BioGRID) [PMID 30804502]; H4C9 (BioGRID) [PMID 30804502]; HDAC6 (IntAct/BioGRID) [PMID 23752268, 28514442, 33961781, 35676659].
TIMM50 interacts with HIF1A (BioGRID) [PMID 27320910]; HIF1AN (BioGRID) [PMID 26972000]; HSF1 (BioGRID) [PMID 36339263]; HSPA5 (BioGRID) [PMID 36042349]; HSPA8 (BioGRID) [PMID 32687490]; IGF1R (IntAct/BioGRID) [PMID 35384245]; IKBKB (IntAct) [PMID 14743216]; IKBKG (IntAct) [PMID 14743216]; ILK (IntAct/BioGRID) [PMID 23455922, 25852190]; IPO8 (BioGRID) [PMID 33961781]; IRAK1 (IntAct/BioGRID) [PMID 25852190]; ISG15 (BioGRID) [PMID 33024031]; ITFG1 (BioGRID) [PMID 25437307]; JCHAIN (IntAct/BioGRID) [PMID 28514442]; JUN (IntAct) [PMID 25609649]; KCTD21 (BioGRID) [PMID 31685809]; KDM1A (BioGRID) [PMID 22939629]; KRT18 (DIP) [PMID 24357318]; KRT19 (DIP) [PMID 24357318]; KRT8 (DIP) [PMID 24357318]; L3MBTL1 (IntAct/BioGRID) [PMID 27705803]; LCP1 (DIP) [PMID 24357318]; LIMA1 (DIP) [PMID 24357318]; LRRK2 (IntAct) [PMID 31046837]; MAD2L2 (BioGRID) [PMID 30154076].
TIMM50 interacts with MAGED1 (IntAct/BioGRID) [PMID 17353931]; MAP1LC3A (IntAct) [PMID 20562859]; MAP1LC3B (IntAct) [PMID 20562859]; MAP3K1 (IntAct) [PMID 14743216]; MAP3K14 (IntAct/BioGRID) [PMID 14743216, 31980649]; MAP3K3 (IntAct) [PMID 14743216]; MAPK6 (BioGRID) [PMID 26972000]; MAPK7 (IntAct/BioGRID) [PMID 31980649]; MCM2 (BioGRID) [PMID 25963833]; MDM2 (BioGRID) [PMID 33961781]; MECOM (BioGRID) [PMID 30462309]; MEN1 (BioGRID) [PMID 35850772]; MINDY4 (BioGRID) [PMID 29795372]; MRPL14 (IntAct) [PMID 23260140]; MTDH (BioGRID) [PMID 22199357]; MTMR11 (IntAct/BioGRID) [PMID 25659891, 27880917]; MUC5B (IntAct/BioGRID) [PMID 28514442]; MYC (BioGRID) [PMID 29467282, 36424410]; MYO18A (DIP) [PMID 24357318]; NAPA (IntAct) [PMID 28877994]; NAPG (IntAct) [PMID 28877994]; NCKAP1 (IntAct/DIP/BioGRID) [PMID 24357318, 28514442]; NDUFA4 (BioGRID) [PMID 27499296]; NDUFAF8 (BioGRID) [PMID 27499296]; NEK4 (IntAct/BioGRID) [PMID 25798074].
TIMM50 interacts with NFATC2 (BioGRID) [PMID 27637333]; NFKB2 (IntAct) [PMID 14743216]; NFKBIA (IntAct/BioGRID) [PMID 14743216, 32912968]; NFKBIB (IntAct) [PMID 14743216]; NFKBIE (IntAct) [PMID 14743216]; NHSL1 (DIP) [PMID 24357318]; NME4 (BioGRID) [PMID 27499296]; NMRAL1 (BioGRID) [PMID 31796584]; NOS2 (BioGRID) [PMID 23438482]; NR2C2 (BioGRID) [PMID 30463901]; OBSL1 (BioGRID) [PMID 24711643]; OCIAD1 (BioGRID) [PMID 27499296]; OTULIN (BioGRID) [PMID 37589075]; PAFAH1B2 (IntAct/BioGRID/HPRD) [PMID 16169070]; PAN2 (BioGRID) [PMID 23398456]; PARL (IntAct/BioGRID) [PMID 31617661]; PELO (IntAct/BioGRID) [PMID 17353931]; PHB1 (BioGRID) [PMID 27025967]; PHB2 (IntAct/BioGRID) [PMID 17353931, 34079125]; PHGDH (IntAct) [PMID 28877994]; PIK3C2A (DIP) [PMID 24357318]; PINK1 (BioGRID) [PMID 30783609]; PLEKHA4 (BioGRID) [PMID 31091453]; PLEKHA7 (IntAct) [PMID 28877994]; PLS1 (BioGRID) [PMID 33961781].
TIMM50 interacts with PPEF1 (IntAct/BioGRID) [PMID 28330616]; PPP1R15A (IntAct) [PMID 29109149]; PRDM16 (BioGRID) [PMID 30462309]; PRKCI (IntAct/BioGRID) [PMID 31980649]; PRKCZ (IntAct/BioGRID) [PMID 31980649]; PRKN (BioGRID) [PMID 35256949]; PRPF8 (BioGRID) [PMID 28515276]; PTPMT1 (BioGRID) [PMID 27499296]; RAB35 (BioGRID) [PMID 34079125]; RAD18 (BioGRID) [PMID 27377895]; RAF1 (BIND/IntAct/BioGRID/HPRD) [PMID 12620389, 25852190, 31980649, 36244648, 37045861]; RECQL4 (BioGRID) [PMID 29229926]; RELA (IntAct) [PMID 14743216]; RELB (IntAct) [PMID 14743216]; RHOA (IntAct/BioGRID) [PMID 31980649]; RIN3 (IntAct/BioGRID) [PMID 32552912]; RIPK1 (IntAct) [PMID 14743216]; RIPK3 (IntAct) [PMID 14743216]; RIPK4 (IntAct/BioGRID) [PMID 26972000]; RMND5A (BioGRID) [PMID 29911972]; RNF2 (BioGRID) [PMID 24457600]; RNF8 (BioGRID) [PMID 35831895]; RNGTT (BioGRID) [PMID 33961781]; RPN1 (IntAct) [PMID 28877994]; RPRD1B (IntAct) [PMID 28877994].
TIMM50 interacts with RPS6KB2 (BioGRID) [PMID 25324306]; RPSA (IntAct) [PMID 28877994]; RRBP1 (IntAct) [PMID 28877994]; RSPRY1 (IntAct) [PMID 28877994]; RUFY1 (BioGRID) [PMID 36282215]; RYK (BioGRID) [PMID 21875946]; SAFB (IntAct) [PMID 28877994]; SALL1 (BioGRID) [PMID 33961781]; SDC4 (IntAct) [PMID 28877994]; SDHA (BioGRID) [PMID 22939629]; SDHB (BioGRID) [PMID 22939629]; SEC13 (IntAct) [PMID 28877994]; SEC23A (IntAct) [PMID 28877994]; SEC23B (IntAct) [PMID 28877994]; SEC24C (IntAct) [PMID 28877994]; SEH1L (IntAct) [PMID 28877994]; SEMA7A (IntAct) [PMID 28877994]; SEPHS1 (IntAct) [PMID 28877994]; SEPTIN2 (IntAct) [PMID 28877994]; SEPTIN7 (IntAct) [PMID 28877994]; SERPINH1 (IntAct) [PMID 28877994]; SET (IntAct) [PMID 28877994]; SETD1A (IntAct) [PMID 28877994]; SF1 (IntAct) [PMID 28877994]; SFPQ (IntAct) [PMID 28877994].
TIMM50 interacts with SFXN1 (IntAct/BioGRID) [PMID 22939629, 23260140, 29568061, 34079125]; SFXN3 (BioGRID) [PMID 22939629]; SFXN4 (IntAct) [PMID 23260140]; SGF29 (IntAct) [PMID 28877994]; SGTA (IntAct) [PMID 28877994]; SH3GL1 (IntAct) [PMID 28877994]; SH3KBP1 (IntAct) [PMID 28877994]; SHC1 (BioGRID) [PMID 19380743]; SHKBP1 (IntAct) [PMID 28877994]; SINHCAF (BioGRID) [PMID 22865885]; SIPA1L3 (IntAct) [PMID 28877994]; SLA (IntAct) [PMID 17353931]; SLBP (IntAct) [PMID 28877994]; SLC15A3 (IntAct/BioGRID) [PMID 30833792]; SLC16A11 (IntAct) [PMID 28666119]; SLC25A11 (IntAct) [PMID 23260140]; SLC25A12 (BioGRID) [PMID 32877691]; SLC25A19 (IntAct) [PMID 23260140]; SLC25A24 (IntAct) [PMID 23260140]; SLC25A3 (IntAct) [PMID 23260140]; SLC25A6 (BioGRID) [PMID 22939629]; SMN1 (IntAct) [PMID 28877994]; SMN2 (IntAct) [PMID 28877994]; SMTN (IntAct) [PMID 28877994]; SMURF1 (BioGRID) [PMID 23184937].
TIMM50 interacts with SNRNP70 (IntAct/BioGRID) [PMID 28877994, 29802200]; SNW1 (IntAct) [PMID 28877994]; SNX9 (IntAct) [PMID 28877994]; SOCS1 (IntAct/BioGRID) [PMID 31980649]; SOCS6 (BioGRID) [PMID 28883622]; SORBS1 (IntAct) [PMID 28877994]; SORBS2 (IntAct) [PMID 28877994]; SP100 (BioGRID) [PMID 31753913]; SP7 (IntAct/BioGRID) [PMID 35140242]; SPINT1 (IntAct) [PMID 28877994]; SPRTN (BioGRID) [PMID 33567341]; SPTAN1 (IntAct) [PMID 28877994]; SPTBN1 (IntAct) [PMID 28877994]; SQSTM1 (IntAct) [PMID 28877994]; SRC (IntAct) [PMID 28877994]; SRRM2 (IntAct) [PMID 28877994]; SRRT (IntAct) [PMID 28877994]; SRSF5 (BioGRID) [PMID 22939629]; SSR1 (IntAct) [PMID 28877994]; STIP1 (BioGRID) [PMID 33239621]; STOML2 (IntAct) [PMID 28877994]; STON2 (IntAct) [PMID 28877994]; SUZ12 (BioGRID) [PMID 24457600]; SYNCRIP (BioGRID) [PMID 22939629]; TAB2 (IntAct) [PMID 14743216].
TIMM50 interacts with TCF3 (BioGRID) [PMID 22354994]; TFAP2A (IntAct) [PMID 24835590]; TIMM13 (BioGRID) [PMID 22939629]; TIMM17B (IntAct/BioGRID) [PMID 23263864]; TIMM21 (IntAct) [PMID 23260140]; TIMM23 (IntAct/HPRD) [PMID 12437925, 23260140]; TMEM65 (IntAct) [PMID 23260140]; TNFRSF10B (BioGRID) [PMID 15044455]; TNFRSF1A (IntAct) [PMID 14743216]; TNFRSF1B (IntAct) [PMID 14743216]; TOMM40 (BioGRID) [PMID 22939629, 26344197]; TOMM7 (BioGRID) [PMID 22939629]; TOMM70 (BioGRID) [PMID 22939629]; TP53 (BioGRID) [PMID 23443559]; TRAF1 (IntAct) [PMID 14743216]; TRIM25 (IntAct/BioGRID) [PMID 22810585, 29117863]; TRIM28 (BioGRID) [PMID 29955894, 35271311]; TRIM33 (BioGRID) [PMID 31753913]; TRIM37 (BioGRID) [PMID 33194618]; TRIM66 (BioGRID) [PMID 31753913]; TRIM67 (BioGRID) [PMID 36215168]; TRUB2 (BioGRID) [PMID 27499296]; TSC22D1 (IntAct) [PMID 17353931]; TSEN2 (BioGRID) [PMID 33961781]; TUBA1A (IntAct/BioGRID) [PMID 27291054, 33961781].
TIMM50 interacts with TUBA1C (IntAct/BioGRID) [PMID 26496610]; TUBA3E (IntAct/BioGRID) [PMID 20360068]; TUBB3 (IntAct) [PMID 27291054]; TUBB4B (IntAct/BioGRID) [PMID 20360068]; TUBG1 (IntAct/BioGRID) [PMID 26496610]; UBC (BioGRID) [PMID 16196087]; UBQLN2 (BioGRID) [PMID 30442662]; UNC93B1 (IntAct/BioGRID) [PMID 30833792]; VAMP2 (BioGRID) [PMID 22939629]; VAV1 (IntAct/BioGRID) [PMID 31980649]; VIRMA (BioGRID) [PMID 29507755]; VWA8 (BioGRID) [PMID 33961781]; WASF1 (IntAct/DIP/BioGRID) [PMID 24357318, 28514442]; WASF2 (IntAct/DIP/BioGRID) [PMID 24357318, 28514442]; WASF3 (IntAct/DIP/BioGRID) [PMID 24357318, 28514442]; WDR5 (BioGRID) [PMID 33022573]; WWP2 (BioGRID) [PMID 31048545]; YWHAG (IntAct/BioGRID) [PMID 36931259]; YWHAZ (IntAct) [PMID 17353931]; ZC3H18 (BioGRID) [PMID 29298432]; ZG16B (BioGRID) [PMID 33961781]; ZKSCAN8 (IntAct/BioGRID) [PMID 28514442, 33961781]; ZNF100 (IntAct/BioGRID) [PMID 28514442, 33961781]; ZNF195 (BioGRID) [PMID 33961781]; ZNF253 (BioGRID) [PMID 33961781].
TIMM50 interacts with ZNF320 (BioGRID) [PMID 33961781]; ZNF430 (BioGRID) [PMID 33961781]; ZNF445 (BioGRID) [PMID 33961781]; ZNF598 (BioGRID) [PMID 28685749]; ZNF624 (IntAct/BioGRID) [PMID 28514442]; ZNF629 (IntAct/BioGRID) [PMID 28514442, 33961781]; ZNF708 (BioGRID) [PMID 33961781]; ZNF724 (IntAct/BioGRID) [PMID 28514442, 33961781]; ZNF746 (BioGRID) [PMID 25315684]; ZNF768 (BioGRID) [PMID 33961781]; ZNF8 (BioGRID) [PMID 33961781]; ZNF852 (IntAct/BioGRID) [PMID 28514442, 33961781]; ZNF92 (BioGRID) [PMID 33961781]; ZNG1A (BioGRID) [PMID 33961781]; ZRANB1 (BioGRID) [PMID 35944360]; ZSCAN2 (BioGRID) [PMID 33961781]; ZSCAN20 (IntAct/BioGRID) [PMID 28514442, 33961781].
TIMM50 is in a complex with COIL (CORUM) [PMID 16008839]; DNAJC15 (IntAct) [PMID 10339406, 14681455, 32074073]; DNAJC19 (IntAct) [PMID 10339406, 14681455, 32074073]; GRPEL1 (IntAct) [PMID 10339406, 14681455, 32074073]; GRPEL2 (IntAct) [PMID 10339406, 14681455, 32074073]; HSD3B2 (CORUM) [PMID 21930695]; HSPA9 (IntAct) [PMID 10339406, 14681455, 32074073]; PAM16 (IntAct) [PMID 10339406, 14681455, 32074073]; ROMO1 (IntAct) [PMID 10339406, 14681455, 32074073]; SMN1 (CORUM) [PMID 16008839]; SMN2 (CORUM) [PMID 16008839]; TIMM17A (IntAct) [PMID 10339406, 14681455, 32074073]; TIMM17B (IntAct) [PMID 10339406, 14681455, 32074073]; TIMM21 (IntAct) [PMID 10339406, 14681455, 32074073]; TIMM23 (IntAct/CORUM) [PMID 10339406, 14681455, 15044455, 21930695, 32074073]; TIMM44 (IntAct) [PMID 10339406, 14681455, 32074073]; TOMM22 (CORUM) [PMID 21930695].